neurofilament cytoskeleton
Canis lupus familiaris, Gene Ontology annotations

Intermediate filament cytoskeletal structure that is made up of neurofilaments. Neurofilaments are specialized intermediate filaments found in neurons.

Identifier: GO:0060053
Parent terms: is a intermediate filament cytoskeleton
Aspect: cellular component
Evidence codes: IBA biological aspect of ancestor; IEA electronic annotation

Genes annotated directly (2):
- SYNM (synemin): is active in, IBA | located in, IEA
- NDEL1 (nudE neurodevelopment protein 1 like 1): located in, IEA
